BATF (basic leucine zipper ATF-like transcription factor) (part 3 of 4)
Homo sapiens, GTRD 20.06

Method: at least one ChIP-seq meta-cluster of the factor in the promoter, -1000 to +100 bp from the transcription start site

Bound genes, continued:
ENSG00000268804, CASP4, NRG4, HOOK2, LNX2, SHISA5, PNP, COMMD2, ZMYND8, PIEZO2, RNU5A-1, TRIP6, ENSG00000263682, LINC00620, AC017002.1, SPAG5, IBA57, MMUT, CACNA1A, EIF3A, TTLL7, MAT2A, UMPS, AL161668.1, UBE2B,
PRAME-AS, PIK3R1, HMOX2, WASHC2A, RNU6-268P, LRFN2, ENSG00000248996, ZNF43, ENSG00000249216, GPCPD1, NUCB2, ENSG00000237753, CBFB, TMEM231, STAT4-AS1, UBA2, CCR12P, PREX1, SETDB1, AC022733.2, ESS2, DGKG, ING1, GRIN2A, RNF166,
MVD, ENSG00000238344, NRDE2, CDKL1, DPEP1, ENSG00000201581, CISH, B9D1, ENSG00000227540, ARHGAP22, DNAJB4, CTU2, ADAP1, TMEM37, EBF1, ENSG00000224415, ENSG00000279684, TBC1D4, MAP3K7, SEMA6B, ENSG00000105889, ENSG00000261416, RNU6-784P, B4GALT7, LOC105375878,
SNORA73A, ENSG00000231169, ZNF485, SAP30BP, MROH8, AHRR, RNU5E-1, LOC101929488, GTPBP3, FBXL6, ANKRD36, DNAJC16, CD274, AC018716.1, SLC11A2, SSU72-AS1, ENSG00000269533, MORN1, NEDD9, AURKAIP1, ZFYVE27, KIF22, MIR1245B, MPO, NDUFA7,
ENSG00000279410, ENSG00000225506, TYMS, LINC01562, PITHD1, ATP2A1-AS1, AC068205.2, PSMD9, RNU6-89P, ENSG00000273432, CFAP126, ZNF142, TRUB1, LIN54, ENSG00000279865, SNORD58A, NUB1, KPNA1, LINC02739, LIPE, TAS1R1, MITF, SH2D3C, AC007881.2, GKAP1,
ENSG00000272438, AC084024.3, AP001107.3, MRPS18B, CDK5RAP1, HEXA, MYG1, ENSG00000248537, ELOVL2, PLEK, MYL12A, CASC11, SCAI, RPL13A, ZNF850-DT, NAALADL2, POLR1A, ENSG00000214593, AC006058.3, P4HTM, RGS19, FDPSP9, PPP6R3, MIA3, ENSG00000225978,
CDH24, LACC1, WIZ, CA5BP1, B4GALNT1, PELP1-DT, TIMM44, C1orf74, DDX60, SULF1, MACIR, PLPP3, PDZD2, TRUB2, SLC16A11, FOXO4, ATG5, TMEM102, MIR298, SLFN13, BIRC3, FCMR, CST9, BCAT1, KIF2A,
BRMS1, BORCS5, ENSG00000224043, MEX3D, TMEM242, PDE4A, FAAP20, TRAV26-2, SMG7-AS1, SIK3, IL6R-AS1, ANXA2R, CSF2RBP1, TXNRD2, CNPY3, DLGAP5, RN7SL293P, EWSR1, MIR4432HG, ZBTB3, AC007950.1, BMAL1, ENSG00000144455, DNASE2, TOX3,
BRCA2, RNA5SP152, CKAP2, PDLIM5, RNASE6, ENSG00000235354, HAUS5, POFUT1, INHBA, ENSG00000230438, IGLV4-69, KCNC3, OVOL1-AS1, MIR5195, AC022784.6, SFTA2, LINC00652, KBTBD6-DT, ENSG00000253364, BRME1, TPGS1, C19orf48P, ENSG00000270344, LOC100507250, TMEM62,
GBP2, FBLIM1, RNF139, SHF, CHLSN, SVBP, DMTF1, SCN4A, ZCWPW1, TYW3, CNOT2, TMEM198B, THAP9, LRRC37A3, GLIPR1L1, IFT88, TICAM2, ANKRD52, BUD31, ENSG00000235366, COQ3, MRPS33, SLMAP, RRAGA, XDH,
SNHG15, MATN1, GRB2, ENSG00000248275, RPL7AP74, LINGO1, FGR, PEX11B, TBC1D15, STIM2-AS1, SUN1, USF2, TMEM277P, H3C10, AC091965.1, NYAP1, AP003472.2, PIK3CD-AS1, GRIPAP1, IRAG2, ZSWIM1, AF213884.3, AC008507.2, NCK1-DT, FAM171A2,
ENSG00000228512, CXorf58, FAM220A, ENSG00000279886, GHDC, ATL2, EIF3J-DT, ACTG1, LRRC43, LINC00928, PRDM10, LAS1L, ENSG00000225760, ENSG00000279164, CDK14, CDK1, ENSG00000280440, MIR4471, ZEB2-AS1, ARC, TNF, AP002358.1, TIGD5, PCDH1, WSCD1,
TMEM131, DCAF8, NRIP1, RPL38, TMCO4, NDUFB3, HSPBP1, TAF1C, PKMYT1, CFAP69P1, PLCXD2, LINC02614, ENSG00000240163, OPA3, KATNIP, MIR5191, TVP23B, TRMT1, ANKRD23, CCM2, ZSWIM3, HDGF, FAM13A, B4GAT1, SNORD101,
ABHD16A, GORASP2, ENSG00000282950, NFATC2, FAM8A1, TM2D1, ENSG00000226803, CCDC88A, QRICH1, CEP290, DHX34, SNORD95, NIT1, ENSG00000251015, SLA, CCL4, LOC105369908, ENSG00000267144, STEEP1, ZC2HC1A, MSGN1, ARMCX6, CNTROB, FES, TENT5A,
RNU6-354P, POU6F2, AC012213.4, AC004825.2, RNF121, HGFAC, CD37, NUFIP1, FBXO4, SUFU, YARS1, EIF5A, MYO3B, TUBA1B, ZC3HAV1, AC079305.1, BPHL, ENSG00000254635, NHSL3, CRCP, ALDH5A1, snoZ196, ENSG00000257052, MIR6876, BLK,
CHCT1, LANCL2, SELPLG, WDR73, PRSS55, GFM1, GMNC, COPS7B, MKRN2, CCAR1, ENSG00000283467, TRAF3, AC007991.3, BCAS3, DLL4, HDAC10, RBBP4, TSR1, ZDHHC8, NRARP, PHLDA1, ANKRD55-AS1, FSBP, ENSG00000171570, CIC,
CLCN3, ELL2, RN7SL38P, LINC01600, CHEK2, RASSF1-AS1, PSMD1, KMO, ISG20, AGBL2, GTF2F2, SNX19, AP000936.1, PARP8, RNVU1-4, CNNM2, COL19A1, MRPS5, ENSG00000255254, CLU, ENO2, PMPCB, CD74, SEMA3B, ZNF638,
AIP, AL583722.2, ANAPC13, UNC119, ENSG00000253913, CMC1, ZNF674, PSME3IP1, ENSG00000236269, AC079790.1, CDIPT, HEY2-AS1, NUFIP2, FBN1, FRG1, STAG3, ENSG00000142539, ACOT8, ANKRD40, ANKRD10, TMEM86A, COMMD1, UBE2Q2, LINC02870, CISD3,
NOB1, CDK6, RUNX3, INPP5A, PDIA6, METTL26, VAV3, LENG8, ZBTB12, SRP9, MIR1322, NEMP1, ZNF566, IVL, ADAM28, CHI3L2, AL662844.4, PSMG2, TIMP1, HMBOX1, RRP8, METAP2, POLA2, ENSG00000283339, ENSG00000261553,
IKZF5, ENDOU, FILIP1, ENSG00000233058, RNU6-821P, OTULIN-DT, LINC00680, CCDC125, ENSG00000234717, INTS6-AS1, CIDEC, SLC36A3, AC135782.2, HCP5, ENSG00000267986, AC093424.1, SNHG8, PLAGL1, LAMC1, RNU6-620P, DUSP22, KANSL1-AS1, HARS1, AL442128.2, KHK,
MRPL9, OLFML3, OTULIN, TAX1BP1-AS1, SDC1, ENSG00000260498, CD86, AC013394.1, TNFRSF14, DEDD2, UBR1, PRPF18, ZNF365, ENSG00000273904, EVI5, PHKA2, ENSG00000186854, ENSG00000230216, PLEKHM1P1, GSAP, ENSG00000264057, FAM110A, TPT1, ENSG00000273571, BSCL2,
PRKAG2, MGRN1, VWCE, VTRNA1-2, SMARCA2, RN7SL36P, WIPF2, HAUS7, DDN-AS1, QRSL1, FBXO33, OSGIN2, NUDT3, NCAPH2, ATAD2, MEF2C-AS2, ENSG00000253186, PREPL, HCLS1, RAD51B, ENSG00000217801, CLN8, STAG3L3, LINC00853, NAE1,
CAPN12, CFDP1, LINC02048, TMEM127, RNU2-34P, THEM6, GANC, CENPS-CORT, SNRPD2, GADD45B, RAB4A, AL023803.3, CINP, MRPS17, AC090589.2, BCS1L, MIR4462, ITGB1, AP001922.6, ATP5MF, AL355001.2, ZSCAN16-AS1, ENSG00000277602, ADAM15, ZNF385C,
GPI, MBTPS2, PDE7B-AS1, PARP11-AS1, CLPSL1, ADNP, SNHG3, CAST, ENSG00000215067, ZBTB39, LOC124900275, JAML, TUBA8, CACNB3, SF1, TMEM243, AVL9, FER1L4, UBE2Z, ZDHHC7, ZBTB22, ANKRD6, HSPA9, SLC35D1, AKNA,
RPS6KB2, ENSG00000241228, EIF2S2, NAA50, GRIFIN, ENDOG, PGPEP1, LMBR1, RAD50, ARHGDIB, PRKACA, PRKRIP1, TSHR, CENPM, KIAA1217, WDR6, CYTOR, AC024610.2, TAF3, ENSG00000239793, YWHAH, WWTR1, UMAD1, SLC35F3, AC010333.3,
SQOR, PIGT, MRPS7, LOC100131441, AKIRIN2, ENSG00000244676, ISG20L2, MACROD2, ENSG00000272657, LRRC49, COPS5, L3MBTL4, CD160, POLR1H, CTDSP1, ENSG00000260735, DBT, PRICKLE3, RPS13, FSCN1, ZNF181, PET117, CLEC2D, SP1, SHQ1,
POLDIP3, LINC02944, CHTOP, PCAT7, ENSG00000258620, SPG11, PRPF6, PCID2, TBX6, ST7-OT4, MIR181A2HG, AARS1, CDC42BPG, TLDC2, ENSG00000253445, RECQL4, ANKRD13C-DT, PLXNA3, ENSG00000246250, MIR567, RCOR3, TRIB3, ENSG00000264187, ZNF700, NMD3,
DDX47, PTPN13, DCUN1D5, SNHG12, FBXL5, PPP2CB, NDUFA12, CNIH1, FAM66B, ZBTB4, IDNK, ENSG00000256552, MTLN, RALA, FBXO3, RPL7, G6PD, TERC, ENSG00000174840, SORCS2, SP4, LOC124904917, ENSG00000261496, ZNF614, NEURL4,
GPBP1L1, AL109614.1, MAGIX, CHD9, EXOSC10, LOC105370489, NUDT6, MOCS3, MIR4512, SLC9A9, SEC24C, ADARB2, AC097504.2, SETD6, STX5, YIPF2, LARP4B, ID2, LHPP, AFG3L2, FANCA, CALM3, CPEB3, OMA1, PEX13,
FLNA, MIR193BHG, RNA5SP242, JOSD1, MAX, ALKBH5, STIM2, RILP, MRPL54, U2SURP-AS1, AC105180.1, SPN, TOR1AIP2, FBXW11, IL12A, MIR550B1, AP003119.3, POU2F2, ENSG00000255663, CDC42BPB, ENSG00000245322, METTL4, FRMD4B, LINC02851, AC011455.1,
CHFR, SLC16A10, AC074286.1, FAM167A, ATP8B4, FOXJ3, ZNF552, MTG2, ZNF674-AS1, LOC124900205, ENSG00000273015, SDF2L1, ERVK3-1, RPS6KA1, MYOM3, TAF11, USF1, DOP1A, ST7-AS1, TSLIG3B, ENSG00000258665, UBE2F, WDR24, CFHR4, SNORA16A,
AC027031.2, SLC33A2, SLC35E2B, KCTD6, CUL4A, RNVU1-28, MIR6853, RHOG, ATP1B3, AC008667.3, RARA, MAEA, MIR4727, DUSP13B, ADAM11, WDR43, GARRE1, LINC03146, RNU7-1, PARN, WRNIP1, VWA5A, TOMM40, ATP6V1A, DCAF7,
PPM1A, LOC100421173, TP53INP2, YTHDC1, MFF-DT, ENSG00000267228, ENSG00000266955, ATR, EIF3L, MPST, LINC02954, DPY19L4, ALKBH4, BTN2A3P, MTRES1, TUT1, ZBED3, WT1, GABPA, BSDC1, SRSF2, NDUFV3, ENSG00000184220, AP3S2, HTR3A,
TRGV9, CD55, TP53I11, DCC, RPS14, CDIP1, AMFR, PIGC, PPP2R5B, TREM1, CLDND1-AS1, AC010542.2, CHDH, TSPAN10, CIITA, EOLA2-DT, DYNC2H1, GARNL3, AC007731.3, KDM4D, GSE1, DDC-AS1, VSNL1, AC007250.1, LPAR1,
TSEN34, TCF7, PUSL1, NAP1L1, EEF1A1P23, RNVU1-7, LIX1L-AS1, ENSG00000272053, ENSG00000242737, PRC1, TTN, CFAP251, DENND4B, CDC34, NADK2, IDH3A, PAOX, SAMD14, SNAP23, DNLZ, FAM86JP, AC064807.4, STAU2, PRKCI, USB1,
NFYC, RPF2, PLAT, CCDC167, JMJD4, DQX1, EIF4G3, ENSG00000231102, ENSG00000228007, ELP1, CSNK2A1, MIR5188, Z99572.1, ZNF235, TRMT112, CACNA1E, TMOD4, RPSA, PRMT5-DT, TSSK3, CALCOCO1, KDM4A, AP005131.2, RUVBL1, UNC13D,
CCAR2, ELK3, AL137784.2, DHRS13, AGL, CDK2AP1, ENSG00000216657, HLA-DPA1, AP3M2, FAM174A-DT, RRN3, UBE2V1P4, MIR7157, ZNF550, ENSG00000249085, RN7SKP50, GRHL3, AP001160.3, RALY, ZC2HC1C, ENSG00000270316, ESR2, ZNF92, TRIM2, ABCD2,
SYNE2, LOC105377043, MBOAT7, TESPA1, MRPS14, RAD23A, ENSG00000276208, LINC02684, PRKAB2, PRRC2A, PEX39, MED9, HNRNPF, SLC39A8, UBAP1L, LAMTOR4, TMEM95, ACAD11, ZNF501, ENSG00000250159, LTBP1, CASP6, ENSG00000215483, BRD7, MLST8,
LAMTOR5, SLC39A6, PDSS2, CCDC25, SDHA, HAPSTR1, ZNF763, LRRC8C, TTC16, IL20, ZNF530, AC007656.2, ENSG00000270670, MLEC, RAB3GAP2, MARCHF9, COPS2, ROR1-AS1, SYCE3, ATF7IP, RIPOR1, MIR4710, AC093010.2, SPIDR, AP4E1,
ENSG00000263809, ENSG00000213871, RN7SKP241, ESPNL, TLE6, FOSB, C12orf42, NKAPP1, FGF18, RNU5B-1, UBE2F-SCLY, RNU6-925P, MFN2, CYRIB, ENSG00000225446, RNF207, SLC38A2, CDKAL1, ENSG00000231441, SUGT1P3, AMPD3, UNKL, RAB1A, RASSF4, AL122017.1,
AL445490.1, MAPK8, MBD1, SPECC1L, SPECC1L-ADORA2A, RGS13, CSTA, NOAZFP, PKN2, APP, ATRNL1, MTCL2, FLJ33534, POLQ, RPL13P5, YWHAG, OSTM1, RPL19, RUBCN, ACP3, ZBTB38, BRAF, BCAR1, SLC20A1, PHF24,
ANXA11, ESCO1, TM7SF2, DDB2, RAB28, PRKAR1A, ENSG00000267653, CEACAM7, CYP20A1, RPIA, ENSG00000223605, DOLPP1, OTOP2, ERI2, RPL28, IFT81, INTS8, MIEN1, TGFBR2, SLC33A1, ENSG00000186184, RPS18, MTRFR, GOLM2, GFI1B,
CUZD1, SDS, HNRNPA0, CEP76, DUSP1, MADCAM1, IGHVIII-82, CCL22, ENSG00000229473, ENSG00000233246, ITK, GPN1, ENSG00000283590, GOLGA8M, RNU4-38P, ARHGAP40, ELOVL2-AS1, OXA1L-DT, MSL3, NKAIN1, DMAP1, ENSG00000232202, SEPTIN7P9, RHOH, MRPS34,
CFAP65, ENSG00000238141, PALB2, MMP9, DNPEP, SERF2, CDC14B, SNAP47, HIPK1-AS1, KATNBL1, CXXC5, PRPF40A, SAV1, KDM3B, PPP1R16B, TMEM8B, TMEM203, RNU4-2, HCG18, ZNF354B, MIF, TRMT13, VIM-AS1, LOC105370061, GATAD1,
RPS29, CATSPERZ, AL359711.2, ENSG00000226200, EMC1, AC022784.3, ENSG00000283528, ZNF706, SMAD1, PABPC4, SLC9A4, SLC25A38, MOGAT2, PNKP, CTTNBP2, ENSG00000235042, NME6, MAPK3, SPAG4, UBE2E1, EID1, MARK1, DLEC1, TRPV3, HOXB5,
KLHDC4, ENSG00000233825, EMG1, RNU1-52P, ENSG00000256566, DOCK11, CRACDL, ENSG00000228639, GTF2A2, PAPOLG, CSTF2, ENSG00000283147, TRMT2A, SPAG8, RNF17, MZB1, VPS37C, AL645608.1, SEZ6L, TDRD9, SEMA4A, PEPD, LRP10, PER2, SOCS2,
PTPN22, AHCYL2, BHLHE40, EPDR1, LONP2, SRP72P2, USP48, ENSG00000200084, IL10RA, KEAP1, SCFD2, IPCEF1, GRK3-AS1, KHNYN, HASPIN, CNTN4, AC104461.1, GNG10, APLF, ENSG00000203497, LINC-PINT, LINC01132, ENSG00000234174, MAPK6-DT, ENSG00000108516,
ENSG00000280734, GIRGL, SEC24D, AC008280.3, ENSG00000272721, STYXL1, FUT4, AC073957.1, IL16, CSMD3, ENSG00000186448, BHLHE22-AS1, DAPP1, RMDN2, HLA-H, RABGGTB, AL020997.2, IL1R2, LILRB4, RASGRP2, ENSG00000242244, MIR4530, NCK1, REXO4, EPB41L3,
MIR4293, EOLA2, DHDDS, LOC127814295, ENSG00000236514, ENSG00000242162, RNVU1-6, PCSK7, AC092069.1, LOC124900305, SLAMF7, SKIDA1, NGLY1, HOXA6, ENSG00000262810, ZSCAN25, ZFP3-DT, CLIP1, LOC124903037, LMTK2, WDR31, TTI1, CLPB, KIF15, MIR1207,
MTG1, LITAF, CABP1-DT, SRSF9, SENP2, AP003068.1, UBA5, SLAMF8, SF3A1, GPAM, RAP1B, FCRL4, ENSG00000279491, PLAU, SSR1, SLX9, SLC25A16, ATXN2, PKN1, ANXA2, NEK1, AC009720.1, MTA1, LSM7, LATS1,
LPXN, P2RX5, ENSG00000283352, GFI1, RPRD1B, ENSG00000274760, AC092120.1, NFAT5, SPMIP4, CA5B, TTC21B, PREB, VPS13B, COLCA1, ZNF25-DT, HHLA2, NR4A1, COL27A1, ANAPC7, PARG, PCGF5, ENSG00000228015, RPL35, RNU6-938P, NUP54,
ENSG00000275625, ARTN, LINC01605, LFNG, TMEM116, SLC25A51, LOC388282, HSDL2, ENSG00000230990, IL6, REEP5, CHRNA1, ANKRD42-DT, MFAP3, ETFA, HJV, HDAC1, ACSL4, CD82, CCDC184, C3, RTP4, EXOC3L1, ATP5PD, ENSG00000280530,
CCNG1, HIPK2, RNVU1-3, UQCC6, NAA38, ZNF184, RPL6, TOMM6, SLC7A1, IGHV7-81, DENND4A, ENSG00000258168, MVK, NOC4L, EVI2A, FCHO2, PAXIP1-DT, LOC124904631, OLFM2, COASY, SYT8, ENSG00000261348, PDCD6IP, MIRLET7I, ANKUB1,
ADAM18, NEURL1-AS1, STRN4, MIR5708, TCF25, EIF3M, PPP2R3B, ATAT1, OXA1L, PPIA, IFITM2, APH1A, AL121829.2, AC243965.2, AC010547.2, RN7SKP94, PIGX, NOL10, ERC2, RN7SL525P, SNX25, LONRF1, PTPRU, SPAG1, GSDME,
SCN2A, ENSG00000250091, ENSG00000246263, ABCD4, SLC4A4, NT5DC2, VSTM2L, ATXN7L1, LURAP1L-AS1, DNAJB5, SH2D5, MIR5087, FZD1, DPP6, BACH2, FOXN2, ENSG00000215154, SUSD3, PTDSS2, CTXN3, PPP3CB-AS1, ZFAS1, PGAP2, SS18L1, STOML1,
RBBP6, ENSG00000237126, QTRT2, LINC00964, OPA1, LOC105371062, PARVG, FBXL22, CCDC83, AC008572.1, ENSG00000273189, LINC00589, RBM19, FAM50B, CWF19L1, PATZ1, AP4S1, MID1, ZNF280A, ACP5, RTF2, RANBP1, SLC52A2, Z82244.2, AC254629.1,
NDUFS2, CDC45, VTA1, ENSG00000105694, HDHD5, AC009812.1, RSRC2, LINC02174, NDUFAF1, NCOA3, CMC1P2, TRAPPC2L, DPYS, NPAT, IGHVIII-26-1, RN7SL736P, MIPEPP3, COPB2-DT, ZNF433, PPA1, RNU6-992P, ZNF821, AC006581.1, AKAP8L, SLC22A5,
UTP3, ZNF140, ABCA17P, MYL12-AS1, MTCO3P2, AC026202.3, ZNF790-AS1, AC012506.2, TSC1, RAB26, GUSBP2, CCDC136, C9orf72, ITGA3, AC092265.1, ZFAND3-DT, SH3BP1, TPR, SNORA37, TMCO6, MTF1, PI4KA, RGMB, ENSG00000228293, IGF1R,
STRN, ENSG00000268267, THEM4, TRIM69, COL13A1, FBXO9, UTP4, FXYD2, TCF4, ENSG00000268889, NCAPG, DNAJC19P4, TARDBP, CEBPA, STAG1, DRAM1, ENSG00000265342, MIR4672, PHPT1, RABAC1, TMEM14B-DT, AC022098.2, MGAT4EP, TRBV20-1, EME2,
REV3L, DDX51, MISO1, XNDC1N, AC104985.2, PRKCE, CFAP68, MYC, FAM111A-DT, MAD2L2, ACTR6, HTR5A, DNAI7, CCDC107, ITSN2, HMGXB4, SLC60A2-DT, MECP2, CYCS, IPO11, TIPARP, PLA2G4C, SNORA7A, LIPT2, TATDN3,
GORAB, ENSG00000227492, LOC100506444, HM13-IT1, TIGIT, RNF138, LLGL2, ENSG00000230641, MRPS30, IKBKB-DT, AC013553.3, EXO5, SYVN1, ZNF268, TAOK3, PDZD7, LINC02609, PDS5A, LOC100421468, N4BP1, GLIPR1L2, AL117336.1, DLL3, PAM, TUBGCP6,
ENSG00000259784, TAGLN2, NSMF, IMPDH2, AC122688.2, ZNF548, BMF, G3BP2, ENSG00000250222, IL2RA, CKMT2-AS1, PTCD2, CXXC4-AS1, AP1AR, INTS5, CAPN14, SRPRA, ENSG00000273106, WDR36, GCC1, LINC02909, RNVU1-2, RPL24, LRRC8B, TLCD1,
TRA2B, MILIP, TAMALIN, TMEM69, ZNF570, KICS2, NKD2, NPRL2, C14orf93, IZUMO4, ZNF19, NCOA7, EHD2, LMO4, DRG1, LENG8-AS1, ZNF280B, FOXM1, GRM8, TPRG1, POLR2M, LINC01227, GFOD2, PFN1, NLK,
TXNL4A, CCDC57, INPP4B, FZR1, SMIM7, HEY1, MICAL3, DMPK, LCN15, GNPTG, LINC02882, POLH, C1orf35, SNRK, LTB4R2, TP53RK, OXSR1, DAND5, PKHD1L1, NCF2, NOCT, GPER1, AC104794.2, TMEM44, RACK1,
TMTC4, GNAI3, MYBPC1, TRBV7-3, ISL2, C10orf143, RIBC1, ARL6IP6, ANKRD28, MED18, ENSG00000233509, CLIC5, NAPA, SP100, PDE4C, ZFHX2, LARP1, LOC105375924, ENSG00000280138, MIDEAS, CNEP1R1, NANOS3, AC107074.1, FILIP1L, RN7SL1,
ENSG00000231793, AC005674.2, TTC12-DT, GEMIN8, CHRNA6, TRMT1L, ENSG00000249673, TNFSF9, WWOX, TYMP, TSTD3, ACOXL, RC3H1, CEP97, MYO1B, ZZEF1, LINC02846, GOT2, TSC22D1, ENSG00000260148, GPS2, MAPK8IP3, ZW10, INTS15, ENSG00000259564,
TPM3P9, ENSG00000256861, ZEB1-AS1, AC242426.2, FBXO48, AANAT, GNL2, MBD6, ENSG00000235013, ENSG00000255299, CYB5R5, VEGFA, CHORDC1, PTK6, USH1G, MIR562, CASP8, IFNG-AS1, ENSG00000259130, STX18, LUZP1, NT5DC4, SPIRE2, MIR3137, ERCC5,
ERCC6L2, SEPTIN5, SENP3, UCHL1, RNU5E-6P, CCZ1B, ENSG00000230284, WRAP53, CNPPD1, NEK8, LNX1, CCDC14, C4orf33, SLC7A7, ZNF426, RNU6-943P, URGCP, LINC02029, ENSG00000257129, MIR4505, ENSG00000255311, RPL23AP6, C19orf38, POLR2J3-UPK3BL2, STMN1,
TNFRSF8, HSH2D, AP001160.2, HSD3B7, SLC35F1, SACK1A, RN7SKP141, FMC1-LUC7L2, DSTYK, CACNA2D4, RBM15B, ZRANB2, SNORD55, ENSG00000270982, ENSG00000257327, TLR3, ZNF212, MPV17L2, SEMA3D, UPF2, AP001412.1, TRIP10, LINC01625, AC133550.3, ENSG00000237298,
USP11, FCRL5, RPLP2, MARVELD1, MRPL20, LOC101927413, ZSCAN5A-AS1, NRXN1, PLTP, PDZK1, SPOCK3, ENSG00000236847, FBXL2, AC005972.1, LINC01871, ENSG00000196826, ALG1L2, LINC03034, ENSG00000250727, OSM, METTL9, TRAV40, GPA33, PFDN5, ENSG00000260101,
FAM21EP, LINC01547, TBC1D17, H2BC4, BPNT1, KIF23-AS1, RTEL1-TNFRSF6B, P4HA1, RPL27P1, CAPN1, C17orf107, PHC3, NR2F2-AS1, WDR83OS, KBTBD6, NSG2, YAF2, SOX9-AS1, PCDHGB7, TLR6, DLG4, HSPA13, ZMYM5, ENSG00000156273, MYLIP,
SRGAP1, CHCHD2, IRF2BP2, IL19, SH2B1, KLHL6, AC010761.5, RERG, LOC101927259, ST3GAL6, ARIH2, AC013546.1, KRTDAP, LOC105372480, Z97653.1, DEPDC4, KDM5C, SORBS3, CADM1, ST3GAL2, LOC101927344, EGR4, AC010883.1, LARS1, EMX2,
MROH1, TRGV5, AC087388.1, ENSG00000250496, AKAP10, ZNF808, RN7SL160P, KCNQ2, ANXA6, MCFD2, ILF3, EPHB3, ZNF10, HECW2, PGCKA1, DTNB, ATAD1, CCDC90B, ENSG00000188002, PACC1, KPNB1, IL18RAP, YDJC, ANKRD44, GEMIN6,
ING4, ELP2, DENR, RAD54B, BRAT1, HPS4, EVI2B, AC008738.1, ENSG00000257221, CDK9, ATF7-NPFF, GIPC2, KDM3A, GCNT2P1, RPL12, TRADD, PPM1J, RFC1, ENSG00000267395, EIF3I, MYLK3, TRAPPC5, ENSG00000203441, HIPK1, SLC12A5-AS1,
ZBTB44, THUMPD3, MLF1-DT, TNRC6C-AS1, METTL25, CAP1P2, CCDC102A, TBKBP1, ENSG00000255094, ETV6, ACSS2, RNU6-954P, DBP, ENSG00000139323, ATP5ME, IGFLR1, ATG14, MUCL1, SAILR, MIR155HG, WASL-DT, OTUD4, PPM1B, RGS6, ITGA4,
SLC48A1, RN7SL705P, TIGD2, ASNS, FHIT, APBB3, LINC01465, IGLVI-70, ZNHIT2, HMGXB3, ACOX3, NEDD4L, GALNT2, E2F6, INKA2, DCP1B, ENSG00000280852, TRIP11, ENSG00000272888, AC005540.1, CHD1L, GPR183, TOMM22, ZNF256, TRAPPC1,
LINC02583, SRP14-DT, SLFN12, ENY2, ENSG00000213148, ENSG00000263884, FKBP14, ENSG00000261804, ATP6V0C, CTSS, USP31, FKBP11, FBXW8, ELL3, RN7SL473P, NIPA1, PAF1, USP14, CD101, GREM2, AL360270.3, ARRB2, RASSF1, TMTC3, YPEL4,
XRCC1, TRAF3IP3, WEE2P1, ENSG00000238132, RPS15AP16, MGAT5B, DBNDD1, SLC10A7, ENSG00000275198, PRKCH, AL034548.1, MIR3678, ERCC4, USP15, MYL6, PARL, MRPS16, PPP6R1, USP9X, SMC6, DCUN1D3, CPEB4, MATCAP2, AC007952.4, ZNF490,
SNORA50C, HERC5, ZNF189, MIR4999, SYNE3-AS1, CAV2-DT, MRPL38, AC092159.3, APOL2, HEXIM2, METAP1, PDLIM4, PTRH1, PIGZ, HSPD1, CDC27, ATP2B4, ENSG00000245958, CASTOR1, ICE1, SMC5, ABHD14B, COTL1, AC099508.1, ATF4,
ENSG00000273049, CELSR3, TRAJ33, CLASP1, TRAF6, ID3, RNU6-1211P, RSPH14, GPR89P, PSRC1, H2BC9, AL121890.3, SLC13A2, TIPIN, HILPDA-AS1, FABP5P3, COL16A1, CCDC66, LOC124900352, JADE1, MIR320C1, MIR4677, SLC51B, ETV2, JAK3,
TSC22D1-AS1, PMAIP1, VSIR, ST8SIA4, IFT57, SYNGAP1, E2F5, MIR3174, ENSG00000241721, CYC1, UBE4B, ENSG00000249069, DSCAML1, RSPO2, SLC25A40, JOSD2, AL645465.1, LY75, SCPEP1, FRAS1, STAG1-DT, AMOTL1, RASGEF1C, ENSG00000254638, ELMO1,
UFL1, CCT6P1, MIR4733, SELENOW, ENSG00000234336, ENSG00000225642, ZNRF2, GTF3C5, BAG3, HACD3, RNA5SP158, SNHG11, OAZ1, SIGLECL1, LINC02453, RIOX1, GRHPR, ENSG00000124224, ENSG00000262587, ENSA, RXRA, PPP1R37, PRMT5, GAS5, FEN1,
MIR3667HG, CHIT1, AC087392.5, ENSG00000259171, BCL9, CDV3, AL023881.1, PALS2, RAB5IF, RNU1-38P, HACL1, EEPD1, PM20D2, TLN1, NSA2, ENSG00000279775, ATP9B, CENPK, MOV10L1, PSME2, POLD1, MRPS11, GYS1, MIR5091, CLTB,
HDLBP, ENSG00000254552, NFXL1, SLC35A3, MSMP, SUGT1-DT, TMEM219, PABPC1, SNU13, CHD1, NPHS2, CISTR, EPOP, ELAPOR1, ACTA2, OTX2, CENPQ, SP6, AC018926.2, ENSG00000267583, AC092119.2, HSPE1-MOB4, WASL, AC090607.5, AC026787.1,
DNPEP-AS1, TXLNA, ENSG00000204055, CMC2, PLEKHH3, STK17B, BCAS4, ENSG00000230322, LOC124906209, CD59, MAPKAPK5-AS1, TJP3, ARL15, HHAT, USP53, RNF19B, KGD4, INTS9, C6orf89, MECR, SP140, DNAAF3, FH, MTHFR, RPL10P12,
GRAMD1B, ENSG00000182109, UPP2, FLT3LG, RAC1, GPHRA, POLM, NXPH4, RNF34, ITFG2-AS1, LAMTOR3, SYF2, RPL22, SELL, UTP11, TMEM63B, MAD1L1, TNIP3, RPL30P12, MED4, VPS13B-DT, TLCD3B, GLYATL1-AS1, VGLL4, CAB39,
CREB1, ENSG00000261431, EHMT1, PPIE, SH3BGRL3, DENRP4, ENSG00000267598, SRSF10, RIT1, BTG2-DT, ULBP1, SYT1, AC020900.1, SLC1A3, AL158207.2, NOP56, RPL29, VPS39, MARCHF5, XPNPEP3, GAPDH, SIGLEC10, GAPVD1, FRMD8, RASGRP3,
ANKRD17, NCBP2-AS1, CCDC34, AC114488.3, SCARNA2, EIF2AK1, SRSF11, ENSG00000230530, COQ6, ZFAND5, GNB4, AC139792.1, PHF12, CD68, AC005342.1, SLC39A3, KIDINS220, ENSG00000260526, ETFRF1, TBC1D14, HDAC3, ENSG00000224897, NCOA1, ENSG00000230866, PRKCB,
ALG14, AP1S2, SIK2, SFI1, MTDH, MSI2, RABGGTA, ENSG00000259319, MST1, RESF1, ODR4, PURA, NAA20, ENSG00000254336, ENSG00000151067, DBNDD2, ZNF433-AS1, ENSG00000274562, TNFSF10, SNX16, LDLRAP1, NHSL2, PIF1, GNAT1, IER3,
RUVBL2, UBL7-DT, IRF7, KLHL18, RPS25P7, ABI3, DPPA3P9, DDX19A, PSMF1, IQGAP2, ACHE, TSPAN18, ENSG00000278941, FBXO28, CEBPZ, GLO1, TRNAU1AP, PHC2, NFKBIE, SMAD2, IL24, TPH2, BTG2, MIR1538, ENSG00000268107,
SEC23B, ABCA15P, HDAC8, TMEM140, F2RL3, ENSG00000279133, ENSG00000267797, ZNF45, DOLK, SNHG29, DGAT2-DT, EIF3J, USP10, GNAS, LINC02863, BDKRB2, CASP7, QTMAN, DOCK6, MIR138-2, AL357054.4, RPLP1, WDR83, SLC27A4, FEM1B,
MKNK2, ZC3H12D, ENSG00000249743, HACD2, RPS4X, ENSG00000279705, CCDC138, LOC124904890, MTO1, LMNB1, ZCCHC7, MRTFA, TSNAX, MILR1, MPI, A2ML1, ENKUR, CA11, GIPC1, VOPP1, NSUN6, PTGIR, TRGV2, TMEM244, ZNF383,
RPS7, UGGT1, ALDH1A2, ADORA2A, DNMT1, ENSG00000256206, FTL, NBPF25P, SUMO2, EXTL3, IPO9-AS1, MIR6728, TRAPPC12, ANKRD11, CDON, RNA5SP168, ELF1, PXT1, SNHG20, HINT2, ATP8B2, RFXANK, SNHG10, NCBP2AS2, PKIA,
ENSG00000276520, CDKL5, DNAJC27-AS1, PVT1, LINC01990, ENSG00000151327, MRPL16, DCAF17, SEPTIN1, AP000355.1, LDLRAD4, ST8SIA6, B3GALNT2, CCDC180, FAR1, ATL3, ZNF260, AC243960.1, CUL3, PSMD14, PNO1, PISD, PAX5, ENSG00000254610, RNY1P11,
ATF3, PCBP4, FXR1, HEPH, MIR4437, PARP14, CYP26A1, PLK4, CLCC1, NDUFC2-KCTD14, EMP1, ENSG00000280326, LINC01053, TESC, RPL41, LINC01140, TSNAX-DT, LRRC61, IVD, PFDN1, GGACT, ALG1, RPS15AP29, ZNF426-DT, PFN2,
PDXDC2P-NPIPB14P, HMGB3P27, FRAT2, MIR138-1, LTBP2, BHLHE22, MINK1, NCOA4, TNC, ZNF599, AURKA, UTP18, AC112721.2, MTHFD2, RIGI, CCDC97, GOT1, ANKRD11-AS2, GBP1, LRIG2, CHMP4C, CCDC85C, TACO1, MCEE, ENSG00000253677,
ARB2A, ZNF222, BANK1, SECISBP2, STAT1, IDI1, SLC9A1, IDH3B, LINC01623, HEATR1, RASGRP4, ENSG00000239899, HSD17B11, TACR1, ANP32E, BRPF1, RELB, MTND3P6, ENSG00000255267, NR5A1, TFB1M, TMEM87A, ICA1L, AL034428.1, GALK2,
IFI6, TRIM39, APBA1, ATXN7L3B, LRP12, CRELD2, TM9SF3, PGGT1B, SEPTIN7P1, SLC43A3, BBC3, OTUD7B, LETM2, FCRLB, RNFT1-DT, IFT122, CHIC2, SWAP70, ENSG00000226859, AFTPH, NRG2, CEP63, ENSG00000231471, AL353732.1, TRIAP1
